Organism: Homo sapiens
Source: Enrichr library Azimuth 2023
Set type: marker genes of a cell type
Resource: https://azimuth.hubmapconsortium.org/

Genes (9):
ACSM2A, ACSM2B, CLDN10, CRYL1, ERRFI1, SLC13A3, SLC2A9, SLC5A12, SUGCT

Gene set: Kidney-L3-Proximal Tubule Epithelial Segment 2
